# mRNA alternative polyadenylation

Organism: Bos taurus
Source: Gene Ontology annotations
Aspect: biological process
Evidence codes: IBA biological aspect of ancestor; IEA electronic annotation; ISS sequence or structural similarity

The process of generating multiple mRNA molecules with variable 3'-end length formation from a given pre-mRNA by differential use of cleavage and polyadenylation signals (pA signals).

Genes annotated directly (3):
- NUDT21 (nudix hydrolase 21): involved in, IEA; ISS
- CPSF6 (cleavage and polyadenylation specific factor 6): involved in, IBA; IEA; ISS
- CPSF7 (cleavage and polyadenylation specific factor 7): involved in, IBA; IEA

Identifier: GO:0110104
Parent terms: is a mRNA 3'-end processing
